Neck flexor weakness
Homo sapiens, Human Phenotype Ontology gene annotations

Weakness of the muscles involved in neck flexion (sternocleidomastoid, longus capitus, longus colli, and scalenus anterior).

Identifier: HP:0003722
Synonyms: Neck flexion weakness; Neck flexor muscle weakness
Parent terms: is a Neck muscle weakness

Genes with this phenotype in their diseases (44):
- CAV3 (caveolin 3): distal myopathy Tateyama type (OMIM:614321, 1/1)
- LMOD3 (leiomodin 3): Typical nemaline myopathy (ORPHA:171436, frequent)
- SPG11 (SPG11 vesicle trafficking associated, spatacsin): Juvenile amyotrophic lateral sclerosis (ORPHA:300605, occasional)
- TPM2 (tropomyosin 2): Typical nemaline myopathy (ORPHA:171436, frequent)
- UBQLN2 (ubiquilin 2): Juvenile amyotrophic lateral sclerosis (ORPHA:300605, occasional)
- SGCG (sarcoglycan gamma): Gamma-sarcoglycan-related limb-girdle muscular dystrophy R5 (ORPHA:353, occasional)
- TRIM32 (tripartite motif containing 32): autosomal recessive limb-girdle muscular dystrophy type 2H (OMIM:254110)
- DYSF (dysferlin): Dysferlin-related limb-girdle muscular dystrophy R2 (ORPHA:268, occasional)
- GNE (glucosamine (UDP-N-acetyl)-2-epimerase/N-acetylmannosamine kinase): Juvenile amyotrophic lateral sclerosis (ORPHA:300605, occasional)
- PLIN4 (perilipin 4): vacuolar Neuromyopathy (OMIM:601846)
- ACTA1 (actin alpha 1, skeletal muscle): congenital myopathy 2a, typical, autosomal dominant (OMIM:161800); Typical nemaline myopathy (ORPHA:171436, frequent); Scapulohumeroperoneal Myopathy (OMIM:616852, 12/12)
- TNNT1 (troponin T1, slow skeletal type): nemaline myopathy 5B, autosomal recessive, childhood-onset (OMIM:620386, 1/4)
- LAMA2 (laminin subunit alpha 2): muscular dystrophy, limb-girdle, autosomal recessive 23 (OMIM:618138, 1/5)
- TOP3A (DNA topoisomerase III alpha): progressive external ophthalmoplegia with mitochondrial DNA deletions, autosomal recessive 5 (OMIM:618098, 1/1)
- FUS (FUS DNA/RNA binding protein): Juvenile amyotrophic lateral sclerosis (ORPHA:300605, occasional)
- TRMT2B (tRNA methyltransferase 2B): Juvenile amyotrophic lateral sclerosis (ORPHA:300605, occasional)
- KLHL41 (kelch like family member 41): Typical nemaline myopathy (ORPHA:171436, frequent)
- TARDBP (TAR DNA binding protein): Juvenile amyotrophic lateral sclerosis (ORPHA:300605, occasional)
- RNASEH1 (ribonuclease H1): Adult-onset chronic progressive external ophthalmoplegia with mitochondrial myopathy (ORPHA:329336, occasional)
- DES (desmin): Desminopathy (ORPHA:98909, occasional)
- SYNE1 (spectrin repeat containing nuclear envelope protein 1): Juvenile amyotrophic lateral sclerosis (ORPHA:300605, occasional)
- ATP13A2 (ATPase cation transporting 13A2): Juvenile amyotrophic lateral sclerosis (ORPHA:300605, occasional)
- MYH7 (myosin heavy chain 7): myopathy, myosin storage, autosomal dominant (OMIM:608358, 1/4)
- ALS2 (alsin Rho guanine nucleotide exchange factor ALS2): Juvenile amyotrophic lateral sclerosis (ORPHA:300605, occasional)
- COL6A2 (collagen type VI alpha 2 chain): Ullrich congenital muscular dystrophy 1B (OMIM:620727, 1/1)
- SPTLC1 (serine palmitoyltransferase long chain base subunit 1): Juvenile amyotrophic lateral sclerosis (ORPHA:300605, occasional)
- FLNC (filamin C): Muscle filaminopathy (ORPHA:171445, very rare)
- RRM2B (ribonucleotide reductase regulatory TP53 inducible subunit M2B): Adult-onset chronic progressive external ophthalmoplegia with mitochondrial myopathy (ORPHA:329336, occasional)
- MEGF10 (multiple EGF like domains 10): congenital myopathy 10B (OMIM:620249, 1/1)
- SELENON (selenoprotein N): rigid spine muscular dystrophy 1 (OMIM:602771, 17/17)
- HSPB8 (heat shock protein family B (small) member 8): myopathy, myofibrillar, 13, with rimmed vacuoles (OMIM:621078, 1/1)
- POLG (DNA polymerase gamma, catalytic subunit): progressive external ophthalmoplegia with mitochondrial DNA deletions, autosomal dominant 1 (OMIM:157640, 1/2)
- CHCHD10 (coiled-coil-helix-coiled-coil-helix domain containing 10): autosomal dominant mitochondrial myopathy with exercise intolerance (OMIM:616209); Autosomal dominant mitochondrial myopathy with exercise intolerance (ORPHA:457050, frequent)
- CFL2 (cofilin 2): Typical nemaline myopathy (ORPHA:171436, frequent)
- SPTLC2 (serine palmitoyltransferase long chain base subunit 2): Juvenile amyotrophic lateral sclerosis (ORPHA:300605, occasional)
- GYG1 (glycogenin 1): Glycogen storage disease with severe cardiomyopathy due to glycogenin deficiency (ORPHA:263297, frequent)
- NEB (nebulin): nemaline myopathy 2 (OMIM:256030); Typical nemaline myopathy (ORPHA:171436, frequent); Autosomal recessive distal nebulin myopathy (ORPHA:399103, frequent)
- SORD (sorbitol dehydrogenase): Juvenile amyotrophic lateral sclerosis (ORPHA:300605, occasional)
- TTN (titin): myopathy, myofibrillar, 9, with early respiratory failure (OMIM:603689); Hereditary myopathy with early respiratory failure (ORPHA:178464, frequent)
- SIGMAR1 (sigma receptor chaperone 1): Juvenile amyotrophic lateral sclerosis (ORPHA:300605, occasional)
- KBTBD13 (kelch repeat and BTB domain containing 13): nemaline myopathy 6 (OMIM:609273)
- ERLIN1 (ER lipid raft associated 1): Juvenile amyotrophic lateral sclerosis (ORPHA:300605, occasional)
- CNBP (CCHC-type zinc finger nucleic acid binding protein): myotonic dystrophy type 2 (OMIM:602668)
- COL6A3 (collagen type VI alpha 3 chain): Ullrich congenital muscular dystrophy 1C (OMIM:620728, 5/5)

Genes in whose patients this phenotype was looked for and not seen (1):
- JPH1 (junctophilin 1): congenital myopathy 25 (OMIM:620964, 0/3)
